# mitochondrial lysyl-tRNA aminoacylation

Organism: Candida albicans SC5314
Source: Gene Ontology annotations
Aspect: biological process
Evidence codes: IBA biological aspect of ancestor

The process of coupling lysine to lysyl-tRNA in a mitochondrion, catalyzed by lysyl-tRNA synthetase. In tRNA aminoacylation, the amino acid is first activated by linkage to AMP and then transferred to either the 2'- or the 3'-hydroxyl group of the 3'-adenosine residue of the tRNA.

Genes annotated directly (1):
- MSK1 (lysine--tRNA ligase): involved in, IBA

Identifier: GO:0070154
Parent terms: is a lysyl-tRNA aminoacylation; is a tRNA aminoacylation for mitochondrial protein translation
